ITGA1 (Homo sapiens): relations recorded in MSigDB transcription factor motif sets

ITGA1 has its expression controlled by E2F1; ETS2; FOXO4; GTF2A1; GTF2A2; HAND1; HNF4A; LEF1; TCF3; TEF; TFDP1.